# BRSK2 (BR serine/threonine kinase 2)

Organism: Homo sapiens
Source: KEA3, STRING library
Content: functional partners from STRING

Associated proteins (1463):
WDR45, CNTNAP4, CLK1, MGAT5B, STX1B, MPDZ, SLC4A3, DNM1, PLXNB3, CAMK2N2, PRRT1, ADCY1, CORO1A, KCNIP4, SYNGR1, CYTH2, GABRA6, DISP3, NAPB, EZR, SGSM1, SLITRK3, RBFOX1, DRD1, PRKAG1,
ASF1A, CCNB3, AARS1, KCNK1, WDR86, GABRA3, PDE2A, DYRK2, ACTA2, MAG, EHHADH, PPM1A, DIRAS1, DYRK1A, RHOA, RPTOR, CIB1, SGSM2, SRPK3, PPP1R16B, RASGRP2, HPCAL4, MYL5, SFN, SPTBN2,
EEF1D, ARHGEF10L, PTPRN, PCSK2, SLC32A1, ABCC8, LGI4, DNM2, TSSK2, PDYN, MADD, ZFP36L1, RAB3B, C2CD4C, PSD, CALM1, MYL12B, TBC1D3G, FBXO2, CNTN1, RPRML, PPP2R2C, DNM1L, RGS7BP, ADCYAP1R1,
CPE, ASTN1, NCDN, ZCCHC12, RET, PTPN2, PAK2, ZNF622, TBC1D29P, KRTCAP3, CHN1, NMNAT2, CPLX3, PPIP5K2, PTPRT, GPR62, ELAVL3, PRRT2, PRKACG, CDK14, IQGAP3, CSPG5, PTPN18, PATJ, LINGO1,
GFAP, FBLL1, PKDREJ, NEDD9, CORO2A, PKD1, PPP5D1P, KAZN, RIMS1, WDR18, SLIT1, KRTAP5-2, POU3F3, CRTAC1, SEMA3A, DYNC1I1, HAPLN2, MOB3A, ELFN2, SEL1L, CCDC42, SIK2, TBC1D2B, TMEM132E, LGI1,
UCHL1, CDK5R1, SUN1, PPP3R1, MARK4, PTPRG, NFYB, TM9SF4, MYH6, LMTK1, PTEN, RESP18, OLFM1, SORCS3, TBR1, NKX2-2, IGLON5, HTR1E, ZNF536, FAM131C, PDIA2, PTPN7, RASGRP1, TBC1D9, KIFC2,
TBC1D2, EFCAB8, SYNE1, SPTBN4, TRAF7, TMEM178B, CORO6, GRIN2B, PRMT5, SNRK, RNF208, PPP1CC, ATP2B2, MAPK6, C1QTNF4, TAGLN3, ILKAP, NEK2, PPP1CA, ALDH7A1, RASGEF1B, NKAIN1, KIF13B, CSMD3, PCDHGC4,
TBC1D3F, NLGN2, FBF1, MYO1A, POLR2I, STMN4, GRID2, MAPK7, VSTM2A, NWD1, H2AZ2, GABRG2, HPCA, ARID3C, PPFIA1, VAT1L, CDC20, LMTK3, TSC1, TBC1D1, LMF1, ANKRD13B, GAL3ST3, MYH9, CHEK2,
RGS8, SRPK1, PTPRQ, MYH1, CLIP4, CDC42, ADD2, PPM1K, PPP4C, YWHAB, MSN, CACNA1F, B4GALNT4, PRKACB, STRADA, ALK, MAGEE2, NELL2, NEUROD6, CCNE2, STK25, STMN1, BARHL1, PLEKHH1, GNAL,
PLK4, MAP1B, STK11, ABCA3, LHFPL4, PLP1, ARHGEF12, SCGN, CTSL, CDK1, ACVR1B, SYNDIG1, CASKIN1, YY2, DOCK3, NCF1, MYL11, TBC1D3K, FBXO41, FAIM2, GPI, NEK1, PEX5L, ECT2L, RTL5,
USP6, NLGN3, CCNI, ARHGAP39, GSTZ1, MYT1L, CDK16, HNRNPF, DLGAP3, RAB5A, ZIC1, ZNF780B, NACAD, PPP2CA, BCAN, RPS6KA1, AKTIP, CUL4A, GDAP1L1, STMN3, DPYSL5, ACTG1, NOVA2, ARHGEF10, NEFL,
NYAP1, SLC17A6, ATXN7L1, PPFIA3, MYL10, PARD3B, ABCA1, CABP7, MYH3, SNPH, SSTR5, MEGF11, SEMA5B, CAP2, CCNA1, CADM2, HCN2, SH3RF3, PPP3CA, TBC1D8, TCEAL5, SYNE2, PPP3CC, TMEM278, DUSP8,
GABRB2, HS6ST3, MOB1B, TEP1, POU4F2, ANKS1B, CHRNB2, TBC1D15, CTNNA2, CLIP3, KCNJ4, PRIMA1, TMEM198, RDX, PLK1, DUSP15, PRR35, NCS1, RAPGEF4, KIF5B, TBC1D3D, SCN2B, ELAPOR2, CHP2, PPP2R2B,
STRADB, SHISA7, GPM6A, IGSF9B, SLC2A12, CHD5, ALDH3A2, LRRC3B, GNAT3, DRP2, SH3GL3, PXN, PASK, ARHGEF7, CATSPER3, HEPN1, TMEM240, ST8SIA5, BUB1B-PAK6, PNMA8B, PHIP, FZR1, GRIK3, PACSIN1, ASF1B,
ADAM11, RUSC2, RAPGEF1, SIK3, RAB3A, STK40, ZNF853, PRKX, ARID3A, SLC39A12, RBX1, KCNA2, WEE2, RGS7, TBC1D17, MELK, HRAS, CHP1, IQGAP2, MEN1, MYH7, CNTFR, PAK1, ATP2B3, TEAD2,
ANK2, ARID4A, DNAJC6, GSK3B, TUBB4A, AARS2, EPHA8, CELF5, OLA1, ZDHHC14, CAMK4, LRRK2, CHIT1, SGIP1, EML3, PABPN1, HHATL, CDK2, TCEAL2, EBF4, RALGPS2, SLC2A6, PLCH2, SLK, SLITRK1,
RASGEF1C, ABCA6, CACNA1E, FEZ1, FBXW2, SEPTIN9, UNC5A, CTXN3, MYH4, ARID5A, REEP1, DPP6, GRM1, EEF1G, FBN2, CCNB1, PTPRS, ABCA7, FBXW10B, STK26, PPP3CB, ARHGEF11, CEND1, EML2, YWHAZ,
KCNC3, RAB3D, ADAMTSL1, ONECUT2, TSC2, GALNT17, SCG5, OPCML, SLC6A1, H2BC15, RNPS1, CDK3, DLGAP2, CCNP, PTPN1, GRM3, CABP1, WDR20, SOHLH1, ARL8A, ARID2, BACE1, CDC25C, PLK5, DMTN,
PAQR6, ARID4B, MCM9, PDZD4, OPALIN, NAT10, GALNT9, KCNT1, MAPK8IP1, VANGL2, BRK1, TRIM16L, KCNA1, KIF15, COQ8A, ASPHD1, ARHGAP23, SOX2, SERTM1, PKMYT1, SAMD3, GNAT2, MTOR, PNMA3, EEF1B2,
GALNT13, ZBTB46, RRAS2, CDK4, ACTG2, GPR6, ZBTB1, NGEF, NEU3, CACNA1B, SLC12A5, FRRS1L, TBC1D10B, TBC1D28, HCN4, SALL1, CACNB1, SGSM3, CAMTA1, CKB, SORBS1, ABCA13, RIT2, PEAR1, CELF3,
KCNF1, BCAR1, CLK3, DLG3, SRRM4, MOBP, SEPTIN4, LAD1, DCLK2, H2BC17, MAPK8IP2, TBC1D10A, RBFOX3, UNC13B, ABCA5, CARS1, DCLK1, PSTPIP1, DAAM1, TM9SF2, SPHKAP, FBXW8, SEPTIN7, MAPK1, POTEJ,
SYT2, WDFY2, CCNG1, OLFML1, CAMK2A, TBC1D14, SHISA6, RIMS3, DSCC1, PAK5, SVOP, EPHB1, CDC20B, AQP4, SYDE1, CAMK2B, PPP1CB, TBC1D3, SLC17A7, PPFIA4, NXPH3, RIPPLY2, NAP1L2, TP53, RPRM,
SHC2, GNB1L, ASPNAT, SEPTIN3, RTN4R, SCG2, TSKS, RASGRF1, SEPTIN1, PPP1R12C, TRAF6, PIM2, INS, CACNA1D, RADIL, ATP1A3, TBC1D16, SORBS3, ABCG8, SEPTIN14, MYO1H, RABGAP1, PIDD1, EPHA10, DICER1,
ZNF546, TMEM151A, PLK2, PPFIA2, UPF1, NKAIN2, MYL12A, STK24, OLIG1, STXBP1, CDR2, MEF2A, SRRM3, MTSS2, PLK3, GNAI1, SOWAHA, KCNJ10, SEMA6C, CAMKV, SYN3, LYNX1, PPIP5K1, PIM1, GRIK4,
RBM12, ATP6V1G2, MOB2, PPP1R12A, MEGF10, APBA2, FBXL16, MYT1, PPM1F, NIM1K, RSPO2, KNDC1, PAK4, GDF1, ARHGAP27, NEK4, KCNH3, SNAP91, MAPKAPK5, GRID2IP, PRKAA2, MMD2, GAD1, CACNA1S, MYH11,
DUSP29, KCNJ9, KCNAB3, GGA1, PRKAG2, ADORA1, CACNA1I, CNIH3, CDK17, SYP, PCDHA1, TCEAL6, RALGPS1, ARID3B, CACNG7, SUN3, CALB2, PIM3, ABCA8, EFNB3, GABRG1, DLGAP1, OTUD7A, PDE10A, FMN1,
DIRAS2, SPDYE4, RIMS2, PPEF1, CACNA2D3, CELSR2, HRH3, PPM1L, BEGAIN, PCP4, NALF2, SLC6A11, NUDCD3, CPNE6, CIB4, KCNK9, PPM1B, TRIM9, CBLN1, HK3, CACNA1C, NPIPB4, STMN2, HADHA, SNCB,
CALB1, LRRC73, MPP3, CILK1, CSNK1G3, TEAD3, RNF112, PABPN1L, HAPLN4, EEF1E1, TBL1X, CALM3, A1BG-AS1, ADCY8, GPR158, TAF5, MCF2L, RIMBP2, ECI1, RAP1A, ACTL6B, GPM6B, DLG2, EEF1A2, RIMS4,
ZNF780A, NHERF2, CAD, SEPTIN10, RAB6B, DLG4, TRIB1, TIAM1, SOS1, TSSK6, OLFM2, CA10, HIPK4, FAM171A2, ADA, SLC4A10, MAST1, NGB, MAPK12, NRXN1, RAP1B, BEX1, SCRIB, ACTC1, EIF4EBP1,
TBC1D13, CDKN2A, HIRA, SLC45A1, GNB5, GNAO1, DISP2, GLDN, SRPK2, PHACTR3, ATXN7, MAPK8IP3, RABEP1, STX1A, WDR38, ABCA10, MAPT, USP6NL, RABGAP1L, MAPK4, TPPP, WDR59, VWA5B2, TUB, FBXO24,
MYH14, HOOK2, BRWD1, SLC2A8, ELAVL4, DUSP9, JPH4, GNB3, PTPN5, L1CAM, RHOBTB2, YWHAG, DYRK1B, WSCD2, ST8SIA3, GNG3, PHYHIPL, GAS7, STXBP5L, CADPS, IFT80, TMEM235, CAB39, ABCG5, CFL1,
CALN1, CLK4, OPA1, CACNA1H, TAF5L, RPS6, MOB3C, CNNM1, GPRIN1, PCDH8, CELF4, SLC6A8, PSD2, PTPN12, DPYSL2, SALL2, ENTREP2, PHYHIP, PPM1G, CADM4, TMEM250, SEZ6L2, SYNPR, VSNL1, EML5,
GABRA1, SPNS2, SYT1, LGI3, COPS5, STK3, TEDC1, TMEM63C, RPS12, KLHL3, CHGB, FGF17, CBLN4, TBC1D26, RHBDL1, WDR17, MYL9, YWHAQ, MYH10, MARK3, MYO9A, TBC1D3H, SHTN1, SUN2, CDC23,
PDE9A, PSTPIP2, DNER, DMWD, TBL2, CORO1C, TMCC2, SOBP, EBF3, DYRK4, SCRT1, PPP2CB, CADM3, RIPOR1, CCNE1, MAP6, CDC25B, PRP4K, GRIN2C, CTNNA3, PPEF2, ARHGAP33, KRAS, WEE1, IP6K3,
PAK3, ERF, SYN1, RUNDC3A, GNAS, TESC, GDAP1, ATP8A2, MAPK3, NOS1AP, PLEKHB1, ABCG1, GAP43, GABBR2, ARHGEF17, CDH20, SLC8A2, IP6K2, WNK2, CDC25A, GAD2, VARS1, POTEE, NWD2, MOB1A,
CACNA2D2, MAP3K9, PRKAG3, ERC2, TRIM67, SUGT1, CCDC177, PNCK, SH3GL2, KIF1A, RHEB, ANK3, PRR18, MYL7, LONRF2, SCRT2, AR, SCN8A, SLC6A7, ZDHHC22, MAPK15, ZNF831, PXDNL, NLRP6, CDK5R2,
SAMD4B, DAAM2, MAP6D1, PCLO, GPR162, GRIA2, CAMK1, RTN1, PFN2, SEPTIN12, CCNO, GOLGB1, SCYL1, NAP1L3, PNMA6A, RASL11B, OLIG2, TMEM178A, ZSWIM7, CTNND2, LRRTM1, TBC1D9B, ALDH3A1, PP2D1, RPS6KA6,
SPTBN1, ASIC2, MYO1C, EPHA7, GNAT1, SH2D5, BARHL2, CRMP1, PRKCZ, CLINT1, CHN2, KCTD8, NEFM, MAPK11, SEPTIN5, PIANP, CLVS2, MYH8, PRKCG, GNB4, FXYD7, TBC1D10C, CAMK1G, GPRC5B, DPYSL4,
WDR77, MAPRE3, TMEM179, ADAM22, MFN1, PCDHGA2, RAP2A, FBXW10, KCNIP2, AK5, PNMA2, GSTT2B, SKIC3, MAP3K8, ZIC5, JPH3, APLP1, PTPN20, SECTM1, PCDHAC2, CLK2, PPM1E, SYT13, CCKBR, NRG3,
TBC1D12, DUSP26, TEN1-CDK3, KIF13A, WDR33, HIPK2, GOLGA7B, DRGX, SYT7, LBX2, CDK18, MARCHF11, TMEM59L, NELL1, TSSK1B, LRRC4B, SLC2A13, EML1, MAPK14, GABRA5, ARPP21, EPHA5, TAB1, PTPDC1, KCNS1,
ABLIM2, CHRNA4, ABCA2, SULT4A1, WDR45B, OGDHL, B3GAT1, ADAMTSL3, BRCA1, H2BC9, PTPRZ1, LRTM2, ARID5B, MARK1, KCNQ2, HSPA12A, RBM12B, TBC1D8B, PDP1, NRGN, MYO1D, CHST8, DSCAML1, RGS11, TSPYL4,
CACNA2D1, GLI4, TSPAN7, SCOC, GPR37, GNAI2, FRMPD4, NF2, COP1, MYCBP2, TBC1D30, NUAK2, CNIH2, AMPH, WDFY1, RGS14, LRRC26, FBXO25, CDH22, TSSK4, SNIP1, RAC2, NRBP2, TBC1D25, SYNGR3,
ACHE, PTPRN2, GABRD, RAP1GAP, KCNMA1, DYRK3, NUAK1, PCMTD1, APC2, GALK2, RYR2, ABCA9, CARTPT, PCDHGC5, DIXDC1, APBA1, FBXW9, PHACTR2, STYXL2, PPP6C, EN2, TTLL7, MAPK13, IP6K1, KCNK10,
MAGI3, NTSR2, B4GALNT1, NAB1, FMN2, KLHL5, CCNB2, CCDC136, CAMKK1, RHOU, GNB1, CDC14A, KCNC1, ZNF488, NAP1L6P, TBC1D3L, TBC1D5, NTRK3, INPP5J, FHDC1, NTHL1, APBB1, RND2, PEAK1, NUDCD2,
SCAMP5, UNC13A, PCSK1N, GAK, CPLX1, RASGRP3, SEPTIN11, FRMPD2, CELSR3, CUX2, SNX27, MRPL44, LRRTM3, MOG, RCC2, CCK, TRIB3, SEPTIN8, BDNF, KCNIP3, RAB3C, ATCAY, XKR7, PRKAB2, CCNI2,
TMEM229A, SHANK1, EXTL1, VAMP2, LRFN2, CREB1, RAB40AL, CRCP, CCNF, RSBN1L, UNC79, SNTB1, IGF1, INF2, PPM1D, DUSP23, RASD2, UBE2QL1, KCNIP1, NOXA1, PANX2, MYO5B, HTR1A, IQGAP1, TMEFF2,
NCF2, FAM163B, KIF3C, KCNK12, CPLX2, SLC22A17, PVALB, PRKAA1, CNTN2, MYO5A, CTXN1, PRL, POTEF, PLEKHG5, NFASC, IGSF21, PKN2, YWHAE, SEZ6L, CCDC184, MYL2, PCDHA6, SEPTIN2, NDRG4, ADCY5,
RALYL, JAKMIP3, TBC1D3B, SAMD14, BSN, KCNH1, HSBP1, MYO5C, BRF1, ZDHHC11B, PCMTD2, IPMK, LHX1, MAP2, CACNG4, FMNL1, CHEK1, MX2, NAP1L1, SNAP25, RIPK4, NRXN2, RBM19, CHRM1, SCN2A,
VGF, SH3BP2, CTXN2, KCNH2, ABCG2, CHGA, C18orf54, FCHO2, CCNA2, CDK15, RASGRP4, SRCIN1, ZIC4, NXPH1, STK4, C1QL1, TTBK1, UNC13C, GRIN1, SORBS2, MYO1G, MAP3K10, MYO1B, BRINP1, CKMT1B,
MOCS1, GPR179, CFAP44, ANKRD24, PPTC7, MAPK10, ABCA12, GRIA1, C1QL2, SCG3, AHNAK, MPPED1, RAC3, PPM1N, AIF1L, CORO2B, CDKN3, ENO2, CAMK1D, POTEI, ALDH3B2, EOMES, PPP1R9A, ENHO, SV2A,
FCHO1, RAC1, FBXO16, MARK2, LY6H, CERS1, SYT9, NTRK2, MAP1A, MFN2, SYT4, TEAD4, MX1, H2BC3, KIF5C, EML4, NOL4, BRSK1, SMARCB1, VCP, CCNG2, MAP4, CACNA1G, WDTC1, SLC6A17,
SOS2, WASF3, SOX10, PTPN23, TMEM130, GNAZ, NPTX1, VSTM2L, RPS6KB1, ARMCX2, VSTM2B, TAFA5, TTYH1, FOXG1, ARHGEF4, DNM3, MPP2, SLC2A10, CHST1, KIF5A, PPP5C, CLEC2L, AP3B2, CDC14B, ABCG4,
ZFP36, DKK3, SIK1, KCNK18, NUDC, CRHR1, AOC1, EMX1, ALDH3B1, NCF4, KIF1B, UNCX, PRKAR1B, KCNC2, ARFGEF3, GRTP1, SEPTIN6, GNB2, GRIK5, ATG2A, SYT3, APP, ESPNL, SYDE2, CAMKK2,
RASGRF2, CRTC1, IQSEC3, GRM5, RNASE10, RNASEL, FAM43B, CCDC178, GNAI3, SLC1A2, ATP1A2, ANK1, HTR5A, POU3F2, BRWD3, TUBB2B, GNG13, NF1, TM9SF3, ACTA1, USP46, CALM2, TRIB2, EPHA4, IFT122,
PPP1R9B, KIF3A, UBE2H, PHACTR1, PTPRR, DNMBP, TSSK3, PPP3R2, FSTL5, BRINP2, ADCY10, OLFM3, SCN4B, SOX8, GABRB3, NECAB2, ASIC1, ARHGEF25, TBL1XR1, CALY, STK11IP, KLC2, HS3ST4, TMEM151B, FAM131B,
PODXL2, PDP2, RNASE2, TYRO3, ATIC, MOB3B, MYH7B, CDK6, SMAD7, AKT1, TTC9B, ANKRD65, PHACTR4, CA11, PABPC1L2B, DDN, MKNK1, ZFP36L2, PTPN22, CACNA1A, PGBD5, KCNK4, MYO9B, GAA, VWC2L,
FGFR3, INA, CCNJL, NAP1L4, DROSHA, NPTXR, KCTD16, MARCHF7, ELAVL2, INSM1, RAB26, ACTB, EPHA6, FBXW5, EFNA2, SYN2, MT3, GSK3A, SPOCK3, PPP1R12B, CPNE9, LRFN5, GABBR1, DDB1, SHROOM2,
GRM4, GTF2F2, PPP2R5B, EML6, PRKACA, NRXN3, TBC1D21, SH3D19, SHC3, YWHAH, AMER2, CORO1B, HIPK3, DNAI4, REEP2, ZIC2, DOCK7, RHBDL3, HIPK1, GRIA4, SBK1, COQ4, CACNG3, MYO16, NAP1L5,
WDR37, ABCA4, FBXW7, NCAN, TEAD1, PTPRD, HUNK, CACNA2D4, KCND2, SPNS1, MARS1, TBC1D24, PNISR
